# Ovarian_Ouellet05_30genes

Organism: Homo sapiens
Source: GeneSigDB
Tissue: Ovarian
Study organism: Human
Platform: affy_HuGeneFL
Source paper: PMID 15940270, Table31

Table 3. Primary culture analysis common genes compared to previously reported result for EOC a Quantification technique refers to the technique used by other groups to assess the expression of the candidate gene +=overexpressed in TOVs; -=underexpressed in TOVs; MA=microarray analysis; WB=Western blot; SB=Southern blot; NB=Northern blot; IS=in situ hybridization; PCR=polymerase chain reaction; RT?PCR=reverse transcriptase PCR; SQ?PCR=semiquantitative reverse transcriptase PCR; FISH=fluorescence in situ hybridization; IHC=immunohistochemistry; IF=immunofluorescence

Genes (20):
KRT19 KRT18 HOXB7 NDUFS8 ATM KRT8 POLD2 LAMB1 PSG11 LRRC17 GSTP1 FLNA COL11A1 D87017.1 CCNE1 LDHB CSE1L HSD17B4 SERPINA3 AR
